microRNA set: LEMD3
Species: Homo sapiens
Database: miEAA, NPInter mature

microRNAs (49):
hsa-miR-10b-3p, hsa-miR-1226-3p, hsa-miR-1227-3p, hsa-miR-1260b, hsa-miR-1272, hsa-miR-132-3p, hsa-miR-1322, hsa-miR-135b-5p, hsa-miR-138-1-3p, hsa-miR-138-2-3p, hsa-miR-181a-3p, hsa-miR-181b-5p, hsa-miR-181c-3p, hsa-miR-181d-5p, hsa-miR-197-3p, hsa-miR-202-3p, hsa-miR-212-5p, hsa-miR-302c-3p, hsa-miR-3163, hsa-miR-330-3p, hsa-miR-338-3p, hsa-miR-34b-3p, hsa-miR-34c-3p, hsa-miR-373-3p, hsa-miR-384,
hsa-miR-409-3p, hsa-miR-410-3p, hsa-miR-4262, hsa-miR-4310, hsa-miR-4330, hsa-miR-449b-3p, hsa-miR-466, hsa-miR-506-3p, hsa-miR-519a-3p, hsa-miR-519b-3p, hsa-miR-519c-3p, hsa-miR-519d-3p, hsa-miR-520d-3p, hsa-miR-524-3p, hsa-miR-545-3p, hsa-miR-549a-3p, hsa-miR-551b-3p, hsa-miR-575, hsa-miR-577, hsa-miR-634, hsa-miR-655-3p, hsa-miR-656-3p, hsa-miR-7-2-3p, hsa-miR-873-5p
